GTEx Liver 20-29 vs 50-59
Homo sapiens, Enrichr library GTEx Aging Signatures 2021

Set type: genes differentially expressed between older and younger samples
Resource: https://gtexportal.org/

Up-regulated or higher (250):
SAA3P, RNA5SP163, ZG16B, MOGAT2, GYPB, ARMC12, LINC00870, PRELID3BP4, SAA2, SNORD3H, ARHGEF4, ACSM2A, PLA2G2A, PBK, MOGAT3, LOC100131939, LINC00896, SMUG1P1, PRSS1, LINC02367, ARSF, LRCOL1, GKN1, HSF4, ATP4A,
TENM2, SAA1, TAT-AS1, APOF, LOC102723838, CFAP74, COX4I2, MAPK4, HIF3A, LINC00487, GOLGA8M, AKR1B10, LGALS4, LINC01010, SPATA46, PRL, GRIP2, FBXO38-DT, DDX3Y, SMC2-DT, CTRB1, FMO2, MMP23A, FAM245A, DNAH5,
GHRHR, LINC00298, ALKAL1, LINC01942, LINC01671, PRSS2, SERTM2, LOC101928858, SLC67A1-AS, BCRP4, TMEM105, CXCL13, GPR20, CLPS, PGA3, SLITRK6, VIPR1, SH2D6, CCDC196, TBC1D3E, LINC00907, BTNL9, RIPOR3, RNU1-47P, KCNJ16,
PRKY, LOC283194, ZIC1, GPR153, TSHB, LOC107985131, LINC02388, RNU6-117P, RGPD1, TAB3P1, CTRB2, GPR174, CCDC38, EDA2R, HHATL, CASP16P, ZSCAN4, LOC158434, LOC101927745, LINC00939, SFRP5, LOC283710, ZPLD1, HAPLN4, EPO,
CRP, GLYAT, TFF1, LINC01291, EIF1AY, PCDHA12, RPL21P110, UTY, RNA5SP333, GLOD5, ZNF295-AS1, EPHB1, LINC02499, RERGL, SEC14L5, PURPL, NLGN4Y, AVPR1A, ACOT6, LINC01979, FDCSP, ASB4, CSP2, GP2, LRRC37A5P,
ADGRG4, ARHGEF7-AS2, LOC100422024, C1orf226, GPX2, SPATA21, LINC01978, OPRPN, ZIC4, CGA, ANGPT4, PNLIP, LINC02153, TUBB8, TAT, TLX1, FAM9B, RMST, C6orf58, MUC7, C10orf71, PKD1L3, FADS6, LOC339260, SPART-AS1,
CIMIP2A, PAPPA2, SLC2A14, FLJ12825, SUSD4, LOC101927972, CELA1, OR6L2P, GH1, LINC01317, TRIM73, LOC100422398, UMODL1, AMY2A, USP32P1, LOC100505501, PGA5, UGT2A1, BEST4, VN1R51P, PIP, RPS4Y1, SST, LOC100128317, IP6K3,
LINC02608, DLGAP1-AS3, COLEC10, DUXAP8, ESRRG, EWSAT1, HBM, QRSL1P1, LINC00515, TNFSF14, LINC01152, MIR4500HG, MUSK, LOC101927136, SLC6A13, SLC5A9, PGC, CPA1, CA8, LOC101928266, EXOC3L4, CELA3B, PRODH, HEMGN, USP9Y,
HMGB1P43, CBLIF, TDO2, LINC02102, CFHR1, HAL, ADRA1A, SULT2A1, CFHR3, SPRR2F, LINC02037, FAM153A, NUTM2E, GPR45, C14orf180, FAM169BP, PTCHD4, PPEF2, ADGRG7, KNDC1, RSPO4, TBC1D3F, TMEM132C, PIK3C2G, GSTT2,
IAPP, KCNB1, FAM238C, CPA2, TXLNGY, MTCO1P28, TDRD15, AZGP1P2, GYPA, CELA3A, ADRA2B, LOC101928565, LINC02266, LIPF, TTTY14, LHX3, LINC02027, SLC25A18, TERLR1, HAO2, KDM5D, TBL1Y, F11-AS1, CYP4F29P, NKX2-1

Down-regulated or lower (250):
RAB44, SPOCD1, NAV2-AS4, MYLK2, CHST6, FAM180B, LAMC2, LGR5, GAU1, UTS2, PIWIL1, DUSP5, ITGA2, LYPD3, SFN, SMIM32, LIF, NRIP3, CTHRC1, CHRNA3, TRDN, RPL21P60, ABTB3, NPIPB8, SNORA16B,
C20orf203, MYL7, SCARNA7, IL1B, LMLN-AS1, LY6G6C, SPMIP3, MEDAG, TDRG1, ATP2B3, ZNF469, CACNA1H, TCEAL6, TAFA4, MMP12, NIBAN3, CLDN6, IL6, GAPLINC, FOSL1, SOX8, FGF19, CCDC177, LOC101928053, PEG10,
IL20, EPHB2, MMP3, CHRND, SMOX, LDHAL6B, LINC00520, NRCAM, DMBX1, LOC101929457, DKK1, STARD13-AS, H3-5, MEIOB, TRIM40, TMEM233, LOC400627, HPDL, MYB, PLA2G4D, TFPI2, CXCL3, SV2B, CHP2, XIST,
MGC12916, CARTPT, CCL20, IGF2BP3, HAVCR1, H2AC19, FAM217A, MDFI, ARG2, APOL5, CCL7, PNPLA1, TUBAL3, NEFM, DNMT3L, LINC01303, NR4A3, H1-7, CRYBA4, KRT18P52, CAPNS2, SOST, CXorf66, MMP10, CR2,
RNF133, CCDC70, SCYL2P1, ZCCHC12, ARC, GNG4, CD1C, CYTOR, RHCG, KCNN1, IRF4, ADCYAP1, KRT16P6, C6orf141, HIF1A-AS3, LINC00707, GREM1, CALB2, SOX4, ROS1, FCRL2, NPTX2, CSF3, SPATA31G1, CCL11,
LOC339059, IL31RA, CRYAA, KLHDC7B, SULT2B1, RN7SL81P, VCX3B, GPS2P1, CAMP, SIGLEC15, RAB3B, NHLH1, VHLL, RRAD, KLHL34, HAS2, FAM9C, LRRC10B, STAC2, LOC100421620, STRIP2, CCK, EN2, CXorf65, SIK1,
EGR2, GOLGA6D, DMBT1, SLCO5A1, MYCN, GPRC5A, PKD1P2, FBXO40, PTX3, ANKRD1, ESM1, SPOCK3, ELOVL2-AS1, MUCL1, TAC1, PNLDC1, ELANE, KCNK9, CD207, LOC729558, RAET1G, CLEC17A, KCNF1, ASCL1, MPIG6B,
TNFSF9, LINC00552, LINC00887, LRRC37A14P, SERPINB2, CSNK2A3, SH2D5, FLJ33534, SP6, FIGNL2-DT, LUCAT1, LIF-AS2, IL11, FOSB, NWD2, ALOXE3, NKPD1, CRCT1, ERVMER34-1, GAP43, DIO3, STEAP1B, GJB6, SERPINB3, MIR223HG,
P2RY6, EVA1A-AS, PCDH10, RAET1L, GLYATL2, PROK1, ANKRD33, PPP1R14C, H2AC16, WNT4, PRRX2, SLC15A5, AKAP12, CFAP45, PTPRN, NPPB, FZD9, LOC101928093, TMEM158, CPXM1, HSPA6, CCL8, CREG2, C11orf91, SSTR3,
AREG, ECEL1, NPPC, XPNPEP2, RN7SL473P, ARL14, H2BC8, WFDC21P, CXCL8, NTSR2, CD83, ZNF488, PRKCG, XCR1, LOC100130449, MAFA, LINC02701, MMP1, NXPH4, LOC100421173, AZU1, CALCB, PAEP, COXFA4L3, VGF
